# vm1

Organism: Caenorhabditis elegans
Source: Alliance of Genome Resources curated wild-type expression

Set one type of vulval muscle.

Genes expressed here (7):
- apx-1 (Anterior pharynx in excess protein 1;Delta-like protein;EGF-like domain-containing protein): (Nematoda Life Stage, in situ reporter) PMID:23539368
- arg-1 (Delta-like protein): (Nematoda Life Stage, in situ reporter) PMID:24512688
- arrd-15 (Arrestin C-terminal-like domain-containing protein;Arrestin domain-containing protein 15): (Nematoda Life Stage, in situ reporter) PMID:21611156
- elt-1 (GATA-type domain-containing protein;Transcription factor elt-1): (Nematoda Life Stage, in situ reporter) PMID:16303852
- hlh-8 (Twist-related protein): (L3 larva Ce, in situ reporter) PMID:22901814
- kcnl-1 (Calmodulin-binding domain-containing protein): (Nematoda Life Stage, expression assay) PMID:33536214
- nkb-1 (Sodium/potassium-transporting ATPase subunit beta-1): (Nematoda Life Stage, in situ reporter) PMID:24098140

Further genes annotated to more specific terms (14):
F44B9.2 cdh-4 ace-1 npr-16 rev-1 rbc-1 ergi-3 fbxl-4 dhrr-1 unc-53 egl-15 M60.6 dhs-5 gly-18

Identifier: WBbt:0006917
Parent terms: is a vulval muscle
Child terms with annotated genes: M.vrpaapaa (15); M.vrpaaapp (15); M.vlpaapaa (15); M.vlpaaapp (15)
